C11orf1
Homo sapiens, miEAA, miRTarBase mature

microRNAs (35):
- hsa-miR-6506-5p
- hsa-miR-4731-5p
- hsa-miR-5589-5p
- hsa-miR-302a-3p
- hsa-miR-4722-3p
- hsa-miR-512-3p
- hsa-miR-302d-3p
- hsa-miR-4279
- hsa-miR-520b-3p
- hsa-miR-6802-5p
- hsa-miR-6800-5p
- hsa-miR-520g-3p
- hsa-miR-186-3p
- hsa-miR-6778-3p
- hsa-miR-1976
- hsa-miR-498-5p
- hsa-miR-372-3p
- hsa-miR-5571-5p
- hsa-miR-6747-3p
- hsa-miR-520a-3p
- hsa-miR-6814-5p
- hsa-miR-302e
- hsa-miR-6727-3p
- hsa-miR-23b-5p
- hsa-miR-520d-3p
- hsa-miR-373-3p
- hsa-miR-5089-5p
- hsa-miR-23a-5p
- hsa-miR-520h
- hsa-miR-150-5p
- hsa-miR-520e-3p
- hsa-miR-302b-3p
- hsa-miR-520c-3p
- hsa-miR-619-5p
- hsa-miR-302c-3p
